Organism: Homo sapiens
Source: DisGeNET, all sources
Class: Finding

Score 0.1 to 0.3 (43):
BIRC3, APOE, FAS, FASLG, C4A, CASP10, CAV1, CCR1, CCR6, CCN2, CTLA4, HLA-B, HLA-DPA1, HLA-DPB1, HLA-DRB1, IFNGR1, IGH, IL10, IL12A, IRF5, MEFV, MYD88, PDGFRA, PRKCD, PRTN3,
RAB27A, SFTPB, STAT4, TLR4, TSC1, TSC2, KLRC4, BCL10, LPIN2, RASGRP1, MALT1, PTPN22, FOXP1, ERAP1, BACH2, IL23R, UBAC2, IL12A-AS1

Disease: Pulmonary Infiltrate
UMLS: C0235896
